Organism: Xenopus tropicalis
Source: Alliance of Genome Resources disease annotations
Evidence codes: IEA electronic annotation

Associated genes (1):
- bmpr1a (bone morphogenetic protein receptor type 1A): implicated via orthology, IEA based on Bmpr1a (Mmu)

Disease: chromosome 10q23 deletion syndrome
A chromosomal deletion syndrome that is characterized by dysmorphic facies, developmental delay and multiple congenital abnormalities and huvenile polyposis, has material basis in recurrent deletions of chromosome 10q22.3-q23.2.
Identifier: DOID:0060389
Parent terms: is a chromosomal deletion syndrome; is a Adenomatous Polyps
